Organism: Homo sapiens
Source: ChEA3 tissue library, endocrine glands
Content: genes co-expressed with the factor in samples of this tissue

Co-expressed genes (300):
DDX17, NKTR, OGT, DOP1A, RBM33, ZNF767P, SF3B1, ZNF84, LUC7L2, WASH5P, POGZ, RELCH, AMY2B, GPCPD1, SUGP2, PCM1, RBM5, TARBP1, RBM39, FNBP4, RUFY3, ALG13, PNISR, HNRNPH1, ZMAT1,
REV1, SETD5, SLFN11, PAN2, DOCK3, ITSN2, SETX, KDM4C, TTC14, SLC25A27, TP53BP1, CREBZF, VEGFA, MON2, CYTH1, MYO15B, MSANTD2, LRIG3, WDR19, N4BP2L2, MDN1, DDX5, IKZF2, PTPRM, TIA1,
ALMS1, GOLGA8N, MTR, RAPGEF3, KMT2C, RALGAPA2, ZNF736, MAP3K1, COL4A3, MNMIP1, TRRAP, GOLGA8B, CHD6, RYK, CPLANE1, ZNF10, PPP6R3, CAPN7, RP11-848G14.5, EML4, SPTLC3, CUBN, HNRNPLL, GOLGB1, NT5C2,
HECTD4, DCDC2B, EPM2AIP1, XXBAC-B562F10.11, TOGARAM1, ZNF224, CCDC187, JMJD7-PLA2G4B, EFHC1, TANC1, FMNL3, DOCK11, ACIN1, ARGLU1, STK33, AC024560.3, DMXL1, UTRN, HEG1, ZNF655, PARP14, UBN2, TNRC6A, NPHP4, BAZ2B,
GLCCI1, B4GALNT2, PLXNB1, AFF1, LENG8, XAF1, VEZT, SYNE2, FNDC3A, CEP295, KSR1, GTF3C1, CDK13, FMR1, RABGAP1, CLK4, ALPK1, GOLGA2P5, LRRC37A2, DCAF8, TENT2, PDE8B, ARID1B, PDE7A, PHYKPL,
NTRK2, PABPC1L, ESYT3, PLEKHH1, NAV2, ANKRD36B, RTEL1-TNFRSF6B, ZFP62, GPRASP1, CEP192, ITPR3, ZSCAN18, CFAP44, MYO5C, CMAHP, MLLT10, ERCC6, ZNF471, LRP5L, OGA, PILRB, BIRC6, NRBF2P5, VPS13D, SCAF8,
RCOR3, RSRP1, ODF2L, AFDN, ERVW-1, SORL1, CFLAR, NLRP1, DPY19L2, BICRAL, MAGI1, CTC-493P15.2, MARCHF7, SHPRH, DDHD1, SULF1, CHMP4BP1, ZNF782, RNF146, RP11-677M14.6, ZNF783, DPY19L2P1, RGPD6, SIPA1L2, TRANK1,
SPG11, EFCAB13, PLXNA2, AP000769.1, ERCC5, BBS9, FHIP1B, NAB1, SLC25A29, LYST, SNX1, KMT2A, ENOSF1, BOC, SECISBP2, TG, CDCA4P1, CFAP69, CTD-2553L13.7, RP11-317B17.4, NFRKB, ALS2CL, TNIK, DYRK1A, KLHL3,
WSB1, C2CD5, AHSA2P, RGL4, SRSF5, ELF2, TASOR2, ZSCAN30, STK36, KDM3B, HERC1, RP11-437B10.1, COL4A5, FNTA, PAX8, RCBTB2, DNAH6, UNC5C, ZNF772, CEP70, ZC3H14, RP11-147L13.7, ZNF354B, SLC2A3P2, STAT2,
LRBA, ITGA9, RANBP2, ATXN1, PARP8, NONOP2, FAM111A, HECTD1, SLC25A36, TRAK1, REL, GOLGA8A, BLTP1, RNF144B, USP34, ZNF682, SREK1, MACF1, KIAA1217, ATP13A4, SULT1C2, TRIM2, TMEM234, NPIPB5, CRYBG3,
TSHR, ZNF17, ACAD11, CARINH, ZNF594, KANSL1, FAM184A, HTR1DP1, TBL1XR1, DICER1, CLUHP3, ARHGAP31, RP11-530N7.2, SFPQ, MARF1, DDX31, BCLAF1, UACA, ADPGK, RAPGEF2, CLDN20, N4BP2, RPAP2, JADE1, CTNND1,
FNBP1, PLPP3, UVSSA, SZT2, PUM2, POLI, AC026348.1, ZNF300P1, RALGAPA1, NR2C2, TTC3, VPS13C, ARHGEF17, RIMKLB, ADGB, SLC20A2, SNED1, KIAA1671, COL14A1, MKRN5P, STAG3, LCLAT1, AP000347.2, ZNF91, AKAP13

Transcription factor: DMTF1 (cyclin D binding myb like transcription factor 1)
